Set: Glycogen storage disease due to glucose-6-phosphatase deficiency type Ib ORPHA:79259
Species: Homo sapiens
Database: Enrichr library Orphanet Augmented 2021
Set type: genes associated with a disease
Resource: http://www.orphadata.org/

Genes (101):
- AAAS (aladin WD repeat nucleoporin)
- ACY1 (aminoacylase 1)
- AHCY (adenosylhomocysteinase)
- AIFM1 (apoptosis inducing factor mitochondria associated 1)
- AKAP1 (A-kinase anchoring protein 1)
- APEH (acylaminoacyl-peptide hydrolase)
- BCAT2 (branched chain amino acid transaminase 2)
- BCS1L (BCS1 ubiquinol-cytochrome c reductase complex chaperone)
- CCHCR1 (coiled-coil alpha-helical rod protein 1)
- CHID1 (chitinase domain containing 1)
- CLUH (CLUH binding protein of NUMT mRNA)
- CNNM3 (cyclin and CBS domain divalent metal cation transport mediator 3)
- CYC1 (cytochrome c1)
- DCTPP1 (dCTP pyrophosphatase 1)
- DECR2 (2,4-dienoyl-CoA reductase 2)
- DHCR7 (7-dehydrocholesterol reductase)
- DHRS11 (dehydrogenase/reductase 11)
- DNAAF5 (dynein axonemal assembly factor 5)
- DNPH1 (2'-deoxynucleoside 5'-phosphate N-hydrolase 1)
- DOLPP1 (dolichyldiphosphatase 1)
- DPAGT1 (dolichyl-phosphate N-acetylglucosaminephosphotransferase 1)
- DPP3 (dipeptidyl peptidase 3)
- DYNC2I2 (dynein 2 intermediate chain 2)
- EBP (EBP cholestenol delta-isomerase)
- ECHS1 (enoyl-CoA hydratase, short chain 1)
- ECI1 (enoyl-CoA delta isomerase 1)
- ENTR1 (endosome associated trafficking regulator 1)
- ERAL1 (Era like 12S mitochondrial rRNA chaperone 1)
- FBXL6 (F-box and leucine rich repeat protein 6)
- FDPS (farnesyl diphosphate synthase)
- FGFR4 (fibroblast growth factor receptor 4)
- GANAB (glucosidase II alpha subunit)
- GFER (growth factor, augmenter of liver regeneration)
- GOT2 (glutamic-oxaloacetic transaminase 2)
- HACL2 (2-hydroxyacyl-CoA lyase 2)
- HCN3 (hyperpolarization activated cyclic nucleotide gated potassium channel 3)
- HGH1 (HGH1 cochaperone)
- IFRD2 (interferon related developmental regulator 2)
- ISOC2 (isochorismatase domain containing 2)
- KHK (ketohexokinase)
- KIF22 (kinesin family member 22)
- LSM4 (LSM4 homolog, U6 small nuclear RNA and mRNA degradation associated)
- MACROD1 (mono-ADP ribosylhydrolase 1)
- MCAT (malonyl-CoA-acyl carrier protein transacylase)
- MDH2 (malate dehydrogenase 2)
- MKS1 (MKS transition zone complex subunit 1)
- MOGS (mannosyl-oligosaccharide glucosidase)
- MRPL12 (mitochondrial ribosomal protein L12)
- MRPL2 (mitochondrial ribosomal protein L2)
- MRPS2 (mitochondrial ribosomal protein S2)
- MRPS26 (mitochondrial ribosomal protein S26)
- MVK (mevalonate kinase)
- NDUFV1 (NADH:ubiquinone oxidoreductase core subunit V1)
- NIPSNAP1 (nipsnap homolog 1)
- NR2F6 (nuclear receptor subfamily 2 group F member 6)
- NUDT8 (nudix hydrolase 8)
- PARS2 (prolyl-tRNA synthetase 2, mitochondrial)
- PEMT (phosphatidylethanolamine N-methyltransferase)
- PGAP2 (post-GPI attachment to proteins 2)
- PHB1 (prohibitin 1)
- POLD2 (DNA polymerase delta 2, accessory subunit)
- POLDIP2 (DNA polymerase delta interacting protein 2)
- PXMP2 (peroxisomal membrane protein 2)
- QARS
- RECQL4 (RecQ like helicase 4)
- REEP6 (receptor accessory protein 6)
- REPIN1 (replication initiator 1)
- RITA1 (RBPJ interacting and tubulin associated 1)
- RNF26 (ring finger protein 26)
- SARS2 (seryl-tRNA synthetase 2, mitochondrial)
- SHMT2 (serine hydroxymethyltransferase 2)
- SHPK (sedoheptulokinase)
- SLC25A1 (solute carrier family 25 member 1)
- SLC25A10 (solute carrier family 25 member 10)
- SLC29A2 (solute carrier family 29 member 2)
- SLC33A2 (solute carrier family 33 member 2)
- SLC37A4 (solute carrier family 37 member 4)
- SLC39A7 (solute carrier family 39 member 7)
- SLC5A6 (solute carrier family 5 member 6)
- SSRP1 (structure specific recognition protein 1)
- STOML2 (stomatin like 2)
- TARBP2 (TARBP2 subunit of RISC loading complex)
- TEDC2 (tubulin epsilon and delta complex 2)
- THEM6 (thioesterase superfamily member 6)
- THOP1 (thimet oligopeptidase 1)
- TIMELESS (timeless circadian regulator)
- TM7SF2 (transmembrane 7 superfamily member 2)
- TMEM161A (transmembrane protein 161A)
- TMEM177 (transmembrane protein 177)
- TMEM52 (transmembrane protein 52)
- TRAP1 (TNF receptor associated protein 1)
- TTLL12 (tubulin tyrosine ligase like 12)
- TUFM (Tu translation elongation factor, mitochondrial)
- TUT1 (terminal uridylyl transferase 1, U6 snRNA-specific)
- UNG (uracil DNA glycosylase)
- VARS1 (valyl-tRNA synthetase 1)
- VARS2 (valyl-tRNA synthetase 2, mitochondrial)
- WDR5 (WD repeat domain 5)
- WDR6 (WD repeat domain 6)
- YIF1A (Yip1 interacting factor homolog A, membrane trafficking protein)
- ZMYND19 (zinc finger MYND-type containing 19)
